Factor: QRICH1 (glutamine rich 1)
Organism: Homo sapiens
Source: ChIP-Atlas target genes
Method: ChIP-seq peaks within 1 kb of the transcription start site, averaged over public experiments; at most 1,000 genes are listed

Genes ranked by mean peak score (1000):
PPP1R13L, POLR1G, DRAP1, C11orf68, LRATD2, COMMD6, RPN2, MROH8, NSA2, GFM2, EIF3B, DNAAF3, UQCRH, LRRC41, LRPPRC, C19orf48P, UFD1, CDC45, OXR1, PTDSS1, MTERF3, PDXDC1, SSBP1, ANKRD13A, FAM53C,
CDC25C, AURKAIP1, POLG, CDCA7L, ATR, PPIB, POR, MYL12A, TSN, EED, IQCH, AAGAB, RWDD1, BZW2, ANKMY2, FGF9, LSG1, NOL8, CENPP, TSPAN4, POLR2L, CENPN, HDAC2, MYL12B, LSR,
MYT1, PRMT1, PPP6R1, ATXN7L2, CDK16, MTBP, MRPL13, HYAL2, TPRA1, TIGD5, EEF1D, STK35, YY1AP1, DAP3, TARDBP, SNX15, BCL6, GHDC, IFT52, FARSB, CDIPT, CAPS2, WDR43, C19orf53, TAF15,
OGA, SELENOW, INAVA, USP3, NR6A1, PAXIP1, DGAT2, ZNF219, PRRG2, NOSIP, CABLES2, E2F6, SREK1IP1, CWC27, CAPNS1, ZNF668, ZNF646, SPRING1, RNFT2, CDON, SLC35B1, ATP8A1, PRKCI, ATG101, SMC3,
PRPF40A, ARL6IP6, TMEM260, C21orf91, SETD1A, MNT, UCHL3, ARMH3, ZDHHC8, HASPIN, PCNX3, MAP3K11, EXOSC5, BCKDHA, NDUFB1, CPSF2, ZNF335, FUS, PDK2, RNF187, TDP2, ACOT13, DDX59, PSIP1, SLX4IP,
PNN, KDSR, BAZ2A, MFSD12, ITGB3BP, EFCAB7, HHIPL1, CCDC85C, NFATC4, HSPA9, DOHH, ZNF524, FIZ1, YJU2, STX18, ELMO2, PTCD3, POLR1A, GCDH, PRKDC, MCM4, RCAN1, PIK3R3, USP12, ASH1L,
UBC, TSEN54, CASKIN2, PARK7, BLCAP, CENPE, TNPO1, SIDT2, CA11, SUCLG1, RBBP5, MYO9B, HAUS8, CFAP221, TIMM9, SUPV3L1, KIAA0586, MCOLN1, AMN1, SNAP29, PI4KA, WASF2, PSMD1, SSH3, PPM1L,
OSTC, FOS, BMF, RPL22, RPS12, YARS1, S100PBP, CUL2, GTF2H4, OTUB2, TRAPPC9, GPATCH1, KCNAB2, FRG1, ARRDC4, CKAP5, FLCN, SLC35E2B, ICE1, SHKBP1, KANSL3, TMEM132A, CITED2, MRPS23, ZMYM3,
PUS10, PEX13, NDUFS7, NOCT, RPL32, COPS4, PPP2R5B, INO80, PLEKHA8, SEC61B, ALG2, POC1B-GALNT4, PTCD1, CPSF4, MED23, RESF1, FKBP3, USP35, KCTD21, UROD, HECTD3, SGMS1, OASL, FCSK, SRPK2,
CDCA7, SYT7, FAN1, VTI1B, RNF114, DDIT4, TYW1, SBDS, PCSK5, DBP, TYW1B, FBXO33, HADHB, HADHA, ULK4, SIRT4, QRICH1, NVL, LPIN1, ADGRL1, PTEN, KLLN, SART3, ISCU, MTCH1,
AIFM1, MEMO1, KMT2D, USF3, CNOT10, TCP11L2, MRPL19, EPB41L5, ZNF408, ARHGAP1, PAK4, PDE8A, DENND4A, TJP3, ATF7-NPFF, ATF7, PNO1, UTP18, MBTD1, MADD, ZFAND3, PPP5D1P, CALM3, WDR5, EML2,
INO80C, ZFP91, LPXN, COXFA4, NOL12, USP36, NCOA6, CASZ1, TSLIG3B, UBA1, FZD1, TDP1, EFCAB11, PEX5, UROS, P3H4, FKBP10, BCCIP, MNX1, ZFAND6, NDUFB3, HYCC2, CYRIB, ADPGK, RNF121,
LOC100133315, LRRC8A, KYAT1, EXD1, CHP1, HDAC8, ZMIZ1, IARS2, NUP85, WWP1, IRF2BP1, CACTIN, INAFM2, RITA1, DDX54, ERF, TUT1, UPF2, FAAH, ZNF687, UBE2B, RALY, CDKL3, IQCE, PRR19,
PAFAH1B3, AGK, ATF6, DISP3, THUMPD1, PPFIA3, C19orf73, GNB2, EPS15, VASP, RTTN, AFF1, ALDH4A1, SNX17, EIF2B4, SMARCD2, RHBDD3, EWSR1, NUP58, COA8, BAG5, WWOX, HMBS, CEBPA, MAML3,
TESC, LSM5, EIF3F, SYTL1, MCF2L, INTS10, PUM3, NUDT9, RIOK2, UFM1, DPP8, CCDC106, STAM, TRABD, CFAP77, PPP1R37, FUT1, LANCL2, ATAD5, RNF103-CHMP3, RMND5A, PMVK, EEF1AKMT4-ECE2, EEF1AKMT4, ALG3,
PXK, MRPL21, IGHMBP2, ITPRIP, IFTAP, TMEM242, ZBTB45, TMEM14C, TBL1X, UBE3B, EMX1, MAT2B, AP3B1, ZDHHC2, TTLL7, ATG2A, TAGLN2, RASL10B, PSMA1, GSTO2, ARMC1, SF3B6, FAM228B, TMED2, CLPTM1,
ZRANB2, POC1A, ZNRF3, WASHC1, MEIS1, RTEL1, PLEKHB2, SLC35E2A, GAS1, PEX3, ADAT2, GOLGA3, AKIRIN1, UBE2I, PSD, TPBG, ZNF416, ATF7IP, VDAC2, NDST2, KLHDC10, DDX39B, METTL26, ATL2, ETFBKMT,
DNAH2, MAD2L2, HEATR5A, ETHE1, TTC21B, DPAGT1, NUP107, TNPO3, KIF16B, NECTIN3, SLC39A6, MXI1, ZNF609, AP3S2, COPS7B, PEX16, DPH1, CDK5RAP1, EIF2D, USP15, SASH1, ALG9, CD2BP2, SUB1, LENG9,
DNAJC16, REXO4, ISG20, ARID3A, ARID1A, MAGI1, TAOK3, SF3B3, COG4, SS18, PMEPA1, FAM156A, PFDN4, MRPL48, NUF2, DHX33, PSMD3, MAOA, SLC35C1, ZSCAN32, ZNF174, ZNHIT3, PIN4, RARA, CCDC59,
FRA10AC1, SUGCT, MPLKIP, RBMS2, RSRC1, SEC22B, HSP90AB1, SZRD1, PSMG2, CEP76, BZW1, BMS1, CNOT6, MRPS15, TMEM167B, CCNH, TIMM50, UBOX5, FASTKD5, MRPS17, HEXIM1, TRNAU1AP, GAS2L1, TRUB2, COQ4,
UTP3, GLI1, DPP9, CLK4, SSBP2, STX3, ZDHHC6, VTI1A, ZNF572, DSTYK, CITED1, GINS3, DERL1, AJM1, UBFD1, EARS2, RFXANK, BORCS8, GRB2, TMEM245, LRCH4, FBXO24, RAP2B, RPL7, RDH10,
ZBTB22, SNRPD3, GUCD1, PCOTH, MKLN1, MIPEP, ACTR3, FRMD6, TMEM14B, TM9SF2, GEMIN5, SURF4, MAF1, CDK5RAP3, PRDX2, MORC2, SRI, PXMP2, POLE, BICRA, PSENEN, CSTB, ZNF628, ZNF581, USP30,
TSLIG1, SPATA24, RBBP4, RMND1, DCPH1, ANKRD17, ZNF770, PLCH1, MAPKAPK5, EPHA1, BPNT1, PSMF1, GALM, RMC1, TSPAN31, RAB28, ATG16L2, SLC8B1, GON4L, INO80B, PIP4K2B, POLR2J3, PEX14, GCLC, DMAP1,
MIEF2, NFKBIZ, ZNF576, IRGQ, ZNF629, TMEM101, SLC4A11, WDR70, FAM20B, GGA1, PEMT, DUS2, DDX28, KPTN, ITPKC, HDGF, COQ8B, CLUH, SQSTM1, MGAT4B, SCP2, FCHSD2, WDFY1, TRAF4, ZNF383,
TAF3, RBM27, NFKBIL1, ATP6V1G2, CSTF1, AURKA, IFT56, SLC35D4, ZER1, RPH3AL, RNF44, HDLBP, PNPLA6, ESRRG, MIGA2, LOXL1, EFCAB14, C17orf75, PALB2, DCTN5, SEC14L1, RPL7A, MED22, LACTB, TAF6,
CNPY4, INTS4, MRPS31, IPO4, HEMK1, DDX41, CLIP2, NDUFAF5, ESF1, NOP16, HIGD2A, RPL21, LRRC32, RGL2, TOR1AIP1, FAAH2, BAZ1B, MRPL40, KMT2C, HIRA, CMSS1, NUP54, POFUT3, OPA1, RPL38,
PHRF1, PBK, PPP4R3A, RBM28, MIA2, PGD, AKAP11, TMEM41A, CCT5, ATPSCKMT, TM2D1, U2SURP, AFG2A, NUDT6, SURF6, SRXN1, PEX11B, MAZ, MRTO4, EMC1, PET117, KAT14, TEX2, ITGB1BP1, CPSF3,
MRPS11, MRPL46, DCP1B, SNX18, ZKSCAN4, AXIN2, MRPS2, PIERCE1, TBC1D14, UTP23, MRPL44, HSPG2, PIKFYVE, RBPJ, SREBF2, GTF2B, C10orf143, SUMF1, CCDC57, TMEM248, MAP1S, ATP5MG, ALG10B, VPS8, SMN2,
SMN1, COLGALT1, HAGH, FAHD1, CXXC5, ZBTB11, DNAAF11, TSPAN3, UQCC6, NASP, APOLD1, NR1H3, ACP2, SS18L1, PSMA7, APBB2, SEPTIN2, DBF4B, BPGM, ZNF350, POLR1B, ZNF703, SNUPN, MLEC, TATDN3,
NSL1, TMEM222, TIMM22, PSMC3, LNPEP, ARL8B, MGRN1, ZNF212, UNC5B, VIRMA, LYRM4, FARS2, CYP20A1, COG2, GLO1, DUS1L, YRDC, PLEKHM3, C1orf122, SMC2, PLS1, LOC100289561, IER5, FEM1B, LAMB2,
GRIPAP1, CEP63, ANAPC13, UEVLD, SLC25A23, DCTN6, MOB3A, MARK4, IZUMO4, NSUN7, ALG10, TSR2, SRFBP1, PTGES2, KEAP1, ZNF575, LARP4, CAPRIN1, RNF6, PCBP1, PSMG3, GALK2, COPS2, GOSR2, C2CD2L,
SDAD1, SCNM1, NELFB, LYSMD1, CRLF3, TNRC6B, GFM1, VPS72, ZNF579, CIAO2B, CES2, PHETA1, DNAJC28, CD320, TRIP4, PLBD2, RPLP0, PHF5A, NOC2L, FRAT1, ACO2, UVSSA, DMAC2, PDCL, HROB,
FBRS, BROX, AIDA, WIZ, DCAF10, WRAP53, TP53, RETSAT, ZBTB7B, HIVEP1, XXYLT1, STEEP1, IPO13, DCTN1, SPSB2, SCAMP1, TCF3, RPL35, MKRN2, METTL9, VCF2, B4GALT7, ARPC5L, TTC36, TMEM25,
SMYD2, BORCS7, INTS1, CD164, BANP, PRDM10, GNAS, ARID5B, MVP, OAF, ETF1, FZD2, FAM156B, UQCRC2, SKIC3, ARSK, XKRX, TADA1, MAD1L1, CSNK2A1, FNDC3B, TOX4, RAB2B, FAM221A, CCDC97,
POLR3F, DZANK1, VPS28, PIF1, SEMA6A, GIT1, PDCD5, COX7A2L, TADA3, EFNA4, DNMT3B, ARPC4-TTLL3, ARPC4, BMAL1, TRIM44, MAN2C1, IMMP2L, KCNJ11, FBXO9, NSFL1C, HEATR1, CSTF2T, PPP1R9B, MRTFA, AAR2,
LIG3, ANKRD39, GGN, GALE, MECOM, KIF1C, INCA1, ALKBH3, PCLO, SNAP47, JMJD4, DNAJC11, VPS13D, TSNAX, TRAK1, CYP2R1, E2F4, CDKN1B, MAST4, ABCB10, SEC13, REEP4, PSMG4, KDELR2, SLC3A2,
NUS1, NR1H2, DNAJC2, COX6C, SHB, BORCS6, RPS15A, LRIG1, EIF2B3, AKT2, SELENOH, NAV1, UGDH, SP6, ZNF165, FAM43A, PDIK1L, TCF12, PYM1, KPNA6, DOK4, VAMP4, SLC39A3, SGPP2, GLRX,
FOXK2, FLYWCH1, ATP10B, SASS6, RPTOR, LIG4, ABHD13, PRCC, LOC101928764, MTPAP, VPS33B, RAP2A, SOS1, AP3S1, SERPINH1, RTCB, STX16, LDHD, HDAC1, DOT1L, RTBDN, PPP3CB, PHPT1, OGFOD2, DAB2IP,
COX16, PIK3C3, HARBI1, ATG13, TAF6L, PRR14L, SLC9D1, DCUN1D2, SAMD11, RELA, FKBPL, AMBRA1, NUP205, GAN, USP39, TMED1, RFNG, PPIL3, NIF3L1, GPS1, C2orf68, ABCA7, SLC25A39, MTMR9, ING2,
GTF3C3, VAT1, RIF1, UPRT, ERCC5, ARHGAP11A-SCG5, ARHGAP11A, TBC1D19, NFKBID, NEIL1, LAMTOR5, MFAP3L, LUC7L2, FMC1-LUC7L2, FMC1, ANAPC5, RNF128, PRR3, MRPS35, GNL1, UBXN1, PPOX, NAA38, CYB5D1, UBE2F
